Organism: Homo sapiens
Source: ChEA3 tissue library, heart
Content: genes co-expressed with the factor in samples of this tissue

Co-expressed genes (300):
NDC1, MSH6, PPAT, FANCD2, FLVCR1, DBF4, MSH2, NPM1, TFAM, SMC3, SET, SLC25A13, CDCA7, XRCC5, SINHCAF, NUP205, ZNF195, CPSF6, NUP160, FANCI, ZNF681, CCDC138, CHEK1, DLGAP5, GMPS,
ZIK1, KIF20B, MASTL, HAUS6, SOX11, PLK4, DNA2, FUBP1, RNF138, NET1, DEPDC1B, STRBP, HNRNPR, ARHGAP19, SUV39H2, SMARCAD1, ABHD17B, TCERG1, SRPK1, SRSF7, CDC25A, CENPH, MIS18BP1, MBTD1, FBXO5,
CENPU, FZD3, AUNIP, CIP2A, TOPBP1, RBM12, HAUS1, MCM10, HELLS, POLD3, NUP50, KDM1A, CPAP, SALL4, CCNJ, TTLL4, CSE1L, GULP1, MCM6, EZH2, GINS1, TDP1, SCML2, BUB1B, WDHD1,
ZNF92, CDC25C, CDC7, THOC1, RP11-255H23.2, ZGRF1, ITGB3BP, NCAPG2, ADAT2, NUDT21, ITPRIPL1, SKA3, UMPS, EXO1, MCM8, RFC3, PAICS, CCNA2, TIMELESS, ZNF649, ZNF286A, ARHGAP11A, ELOVL6, DTL, RAD54B,
PRPF40A, ZRANB3, GINS2, PSIP1, MAP3K9, NSUN7, CECR2, ZNF138, E2F5, HNRNPC, PARD6B, FAM169A, ZNF695, SERINC5, ORC1, U2SURP, BRIP1, NUP155, ANP32E, STIL, TMEM97, XRN2, LDAH, RBBP8, BORA,
RALGPS2, MND1, KIF15, ZNF334, RFX3, BLM, RFC5, TTK, MEX3C, PAQR8, CENPK, ZNF207, CELF1, ZWINT, ZMYND8, HNRNPDL, EXOSC9, NETO2, BAG4, DEK, GTF3C3, NCAPG, FIRRM, RRP1B, WDR75,
PALS2, KDM2B, RCN2, CCDC77, NLN, ALDH7A1, SPAG5, CDC6, RPS6, SERBP1, SNX5, ZWILCH, REST, GXYLT1, ZNF93, SFPQ, NUF2, CCNB1, CCNB2, CENPE, NCAPH, HMGB3, KIF4A, NUDT10, TRIM36,
CKAP5, KIF14, LMNB1, HNRNPA1, MSANTD3-TMEFF1, NONO, RP5-862P8.2, MIS18A, CTD-2561J22.2, DSCC1, CDK1, TOP2A, POLE2, C4orf46, DDX18, RPL15, YEATS4, EXOSC8, TESMIN, CSTF1, LGR4, HJURP, ARL6IP1, TIPIN, EXOSC3,
TMPO, DDX52, KIF18A, CLDN19, RFWD3, ARID2, FANCA, EIF3E, SKP2, DSC2, TAF1B, LONRF1, INAVA, CLCN5, BNIP3P17, DDIAS, RP11-382A20.3, KDM6A, RMI2, CDCA2, N4BP2, CCDC34, KIF5C, MTA3, CTSV,
ZNF43, ZNF678, TMSB15A, MED28, HDAC2, PMS1, CEP72, GSTCD, TMEM135, USP1, BRD7, TIA1, BUB1, KHDRBS1, KLHL23, JAKMIP2, CKAP2L, STOX1, WNK3, CEP57, DSG2, SLC4A8, CPSF3, PHF6, CD24,
ACVR2B, KIF23, RPL6, PIMREG, PURG, NELL2, POLA1, NAALAD2, RAB39A, PASK, EIF3L, USP51, ADGRV1, POLE, CDCA8, ECT2, SRSF12, ZNF391, ZBTB34, UNG, CNOT9, KIAA1958, DDX46, ZNF730, ZSCAN29,
TRIM59, ARL6IP6, DSN1, TTI1, PRPF38A, GPBP1, CDCA4, CEP162, JPT2, CCT2, ZNF850, DNMT3A, NEMP1, MCM2, S100PBP, ZBED4, ZSCAN12, PTBP2, RAD51AP1, MAGOHB, ZNF551, SACK1D, CNTNAP2, ANAPC1, SNRPD1

Transcription factor: MTF2 (metal response element binding transcription factor 2)
